Organism: Mus musculus
Source: miEAA, miRPathDB GO Biological process mature

microRNAs (1):
- mmu-miR-3078-5p

microRNA set: regulation of G1/S transition of mitotic cell cycle
